Disease: Complex Endometrial Hyperplasia
Species: Homo sapiens
Database: DisGeNET, curated associations
UMLS: C0349578
Class: Disease or Syndrome

Associated genes (5):
- CDKN1C (cyclin dependent kinase inhibitor 1C): score 0.30; CTD; 1 papers
- CSRP1 (cysteine and glycine rich protein 1): score 0.30; CTD; 1 papers
- DDX1 (DEAD-box helicase 1): score 0.30; CTD; 1 papers
- CELSR2 (cadherin EGF LAG seven-pass G-type receptor 2): score 0.30; CTD; 1 papers
- PTEN (phosphatase and tensin homolog): score 0.30; CTD; 1 papers
